# positive regulation of T-helper 17 cell differentiation

Organism: Bos taurus
Source: Gene Ontology annotations
Aspect: biological process
Evidence codes: IEA electronic annotation; ISS sequence or structural similarity

Any process that activates or increases the frequency, rate or extent of T-helper 17 cell differentiation.

Genes annotated directly (1):
- NFKBIZ (NFKB inhibitor zeta): involved in, ISS; IEA

Further genes annotated to more specific terms (3):
BRD2 IL23A EP300

Identifier: GO:2000321
Parent terms: is a positive regulation of immune effector process; is a positive regulation of T-helper cell differentiation; is a positive regulation of T-helper 17 type immune response; is a regulation of T-helper 17 cell differentiation
Regulates: positively regulates T-helper 17 cell differentiation
Child terms with annotated genes: positive regulation of T-helper 17 cell lineage commitment (3)
